Organism: Homo sapiens
Source: Enrichr library Azimuth 2023
Set type: marker genes of a cell type
Resource: https://azimuth.hubmapconsortium.org/

Genes (9):
TRAC, LCK, CLSPN, TK1, BIRC5, TOP2A, MKI67, SH2D1A, CDT1

Gene set: Bone Marrow-L2-Proliferating T
